Organism: Homo sapiens
Source: Harmonizome dataset PFOCR Pathway Figure Associations 2023
Set type: pathway

Genes (13):
CD4, CDC42, CREBBP, FOS, GRB2, HRAS, JUN, MAP2K1, MAP2K3, MAP2K7, MAPK9, NFATC3, NFKBIA

Gene list: PMC3068086__F6
Branches of MAPK pathway significantly enriched in CD4+ T cells from the LTNP group (BDL versus LTNP) (Pathway Figure Optical Character Recognition, )
Study: PMC3068086
Link: https://pfocr.wikipathways.org/figures/PMC3068086__F6.html
